negative regulation of bone mineralization involved in bone maturation
Danio rerio, Gene Ontology annotations

Any process that stops, prevents or reduces the frequency, rate or extent of bone mineralization involved in bone maturation.

Identifier: GO:1900158
Synonyms: down regulation of bone mineralization involved in bone maturation; down-regulation of bone mineralization involved in bone maturation; downregulation of bone mineralization involved in bone maturation
Parent terms: is a negative regulation of bone mineralization
Regulates: negatively regulates bone mineralization involved in bone maturation
Aspect: biological process
Evidence codes: IBA biological aspect of ancestor

Genes annotated directly (1):
- rflnb (refilin B): involved in, IBA
